Organism: Canis lupus familiaris
Source: Gene Ontology annotations
Aspect: molecular function
Evidence codes: IEA electronic annotation; ISS sequence or structural similarity

Genes annotated directly: enables, IEA (21):
- ASTE1 (asteroid homolog 1)
- GIN1 (gypsy retrotransposon integrase 1)
- RNASEH1 (ribonuclease H1)
- MRE11
- PLSCR1 (phospholipid scramblase 1)
- USB1 (U6 snRNA biogenesis phosphodiesterase 1)
- DDX1 (DEAD-box helicase 1)
- NYNRIN (NYN domain and retroviral integrase containing)
- DNASE1L3 (deoxyribonuclease 1L3)
- EXO1 (exonuclease 1)
- SND1
- FEN1 (flap structure-specific endonuclease 1)
- ERCC5 (ERCC excision repair 5, endonuclease)
- FAN1
- GEN1 (GEN1 Holliday junction 5' flap endonuclease)
- APEX1 (apurinic/apyrimidinic endodeoxyribonuclease 1)
- A0A8I3MZF9
- DFFB (DNA fragmentation factor subunit beta)
- APEX2 (apurinic/apyrimidinic endodeoxyribonuclease 2)
- DNASE1L1 (deoxyribonuclease 1 like 1)
- DNA2

Shown not to apply (1):
- NME2 (non-metastatic cells 2, protein (NM23B) expressed in): enables, ISS

Further genes annotated to more specific terms (155):
A0A8I3MAN9, A0A8I3NYV1, A0A8I3P6F9, A0A8I3S3K3, AEN, AGO2, ALKBH1, ANGEL1, ANGEL2, ANKLE1, ANKZF1, APLF, BIVM, Canis lupus familiaris (dog) Nuclear RNase P (ENSCAFG00000027680.3, ENSCAFG00030012940.1, ENSCAFG00040020451.1, ENSCAFG00845026457.1), Canis lupus familiaris (dog) Nuclear RNase P (ENSCAFG00000027967.2, ENSCAFG00845008932.1), Canis lupus familiaris (dog) Nuclear RNase P (ENSCAFG00000028119.2, ENSCAFG00030001406.1, ENSCAFG00040000415.1, ENSCAFG00845018452.1), Canis lupus familiaris (dog) Nuclear RNase P (ENSCAFG00000047221.2, ENSCAFG00030006601.1, ENSCAFG00040020513.1, ENSCAFG00845009468.1), Canis lupus familiaris (dog) Nuclear RNase P (ENSCAFG00000051571.1, ENSCAFG00030008943.1, ENSCAFG00040008957.1, ENSCAFG00845021682.1), CNOT1, CNOT6, CNOT6L, CNOT7, CNOT8, CPSF3, DBR1,
DCLRE1A, DCLRE1B, DCLRE1C, DICER1, DIS3, DIS3L, DIS3L2, DNASE1, DNASE1L2, DNASE2, DNASE2B, DROSHA, ELAC1, ELAC2, EME1, ENDOG, ENDOU, ENDOV, ENPP1, ENPP2, ENPP3, ERCC4, ERI1, ERI2, ERI3,
ERN1, ERN2, EXD1, EXD2, EXD3, EXO5, EXOG, EXOSC10, INTS11, ISG20, ISG20L2, KHNYN, LACTB2, LAS1L, LOC475395, LOC486307, MARF1, MBLAC1, MEIOB, MGME1, MLH1, MRPL44, MUS81, N4BP1, N4BP2,
NEIL1, NEIL2, NEIL3, NME1, NME5, NME7, NOB1, NOCT, NTHL1, NUDT16, OGG1, PAN2, PARN, PDE12, PIWIL1, PIWIL2, PIWIL4, PLD3, PLD4, PLD6, PMS1, PNLDC1, PNPT1, POLB, POLE,
POLG, POLRMT, POP1, POP5, POP7, PRORP, RAD50, RAD51C, RAD9A, RAG1, RBBP8, RCL1, REXO1, REXO2, REXO4, REXO5, REXO6, RNASE4, RNASEH2A, RNASEK, RNASEL, RNASET2, RNase_MRP, RPP25, RPP30,
RPP38, RPP40, RPPH1, RPS3, SAMHD1, SLFN14, SLX1A, SMG6, SUPV3L1, SWT1, TATDN1, TATDN3, TOE1, TREX1, TRIR, TSEN2, TSEN34, TSNAX, WRN, XRCC1, XRCC3, XRCC5, XRCC6, XRN1, XRN2,
ZC3H12A, ZC3H12B, ZC3H12C, ZC3H12D, ZRANB3

GO term: nuclease activity
Catalysis of the cleavage of ester linkages within nucleic acids.
Identifier: GO:0004518
Parent terms: is a catalytic activity, acting on a nucleic acid
Child terms with annotated genes: endonuclease activity (112); exonuclease activity (72); DNA nuclease activity (71); RNA nuclease activity (97)
